# GTF3C2

Organism: Homo sapiens
Source: Harmonizome dataset Pathway Commons Protein-Protein Interactions
Set type: interacting protein
Association: protein-protein associations from low-throughput or high-throughput protein-protein interaction data
Measurement: association by data aggregation

general transcription factor IIIC, polypeptide 2, beta 110kDa.  (NCBI Entrez Gene Database, 2976)

Genes (1177):
AASS, ABCB7, ABCF1, ABCF3, ABLIM3, ACIN1, ACOT8, ACSM2B, ACTB, ACTL6A, ACTR1A, ACTR2, ADD3, ADNP, AFG2A, AFG2B, AHNAK, AIMP1, AIMP2, AKAP1, AKAP8, AKAP8L, ALDH18A1, ALDH1B1, ALG3,
ALYREF, ANAPC1, ANAPC2, ANAPC7, ANLN, ANXA11, ANXA2, ANXA7, AP1B1, AP3B1, APBB1IP, API5, AQR, ARAP1, ARCN1, ARF4, ARF5, ARFGEF2, ARFIP1, ARGLU1, ARHGEF1, ARHGEF2, ARHGEF6, ARHGEF7, ARID1A,
ARL1, ASPH, ASS1, ATAD3A, ATM, ATP1A1, ATP2A2, ATP5F1A, ATP5F1C, ATP5F1D, ATP5MF, ATP5PD, ATR, ATRX, AURKA, AURKB, BABAM1, BAIAP2L1, BAZ1A, BCAS2, BCL7C, BCLAF1, BCR, BID, BLM,
BMS1, BRD2, BRD4, BRD7, BRD8, BRF1, BRIX1, BTAF1, BUB1, BUB1B, BUB3, BUD13, BYSL, BZW1, BZW2, C1QBP, CAMK2G, CAND1, CAPG, CAPRIN1, CAPZA1, CARD10, CAVIN1, CAVIN3, CCDC86,
CCN1, CCNB1, CCNT1, CCT2, CCT3, CCT4, CCT5, CCT6A, CCT7, CCT8, CDC16, CDC20, CDC23, CDC27, CDC42, CDC5L, CDC73, CDK1, CDK12, CDK3, CDK9, CDKN2AIP, CEPT1, CGN, CHD1L,
CHD3, CHD4, CHD7, CHD8, CHEK1, CHERP, CHTF18, CILK1, CIRBP, CKAP4, CKAP5, CLASP1, CLINT1, CLP1, CNOT1, CNOT10, CNOT12, CNOT3, CNP, CNTRL, COIL, COPA, COPB1, COPB2, COPG1,
COPG2, COPS3, COPS5, COPS6, CPNE3, CPSF1, CPSF2, CPSF3, CPSF4, CPSF6, CPSF7, CPT1A, CSE1L, CSK, CSTF3, CTCF, CTNNA1, CTNNB1, CTNND1, CTTN, CUL1, CWC15, DAP3, DARS1, DAZAP1,
DBN1, DCTN1, DCTN2, DDB1, DDOST, DDRGK1, DDX1, DDX17, DDX18, DDX19A, DDX19B, DDX20, DDX21, DDX23, DDX27, DDX28, DDX39A, DDX39B, DDX3X, DDX41, DDX42, DDX46, DDX47, DDX5, DDX50,
DDX51, DDX52, DDX54, DDX56, DDX6, DEPDC7, DHCR24, DHX15, DHX8, DHX9, DIAPH1, DIAPH3, DIDO1, DIMT1, DKC1, DMAP1, DNAJA1, DNAJA2, DNAJA3, DNAJB6, DNAJC13, DNAJC9, DNM1L, DNM2, DOCK1,
DOCK2, DOCK5, DOCK8, DOK6, DPF2, DPM1, DPY30, DRG1, DSP, DTX3L, DTYMK, DYNC1H1, DYNC1LI1, DYNC1LI2, DYRK1B, EBNA1BP2, ECT2, EDC4, EEF1A1, EEF1G, EEFSEC, EFTUD2, EHD1, EHD4, EHMT1,
EIF2A, EIF2B4, EIF2D, EIF2S1, EIF2S2, EIF2S3, EIF3A, EIF3B, EIF3C, EIF3E, EIF3G, EIF3H, EIF3I, EIF3L, EIF4A1, EIF4A2, EIF4A3, EIF4ENIF1, EIF4G2, EIF5B, ELAVL1, ELF2, ELP1, EMG1, ENAH,
EP300, EP400, EPB41L1, EPB41L3, EPPK1, EPRS1, EPS15L1, EPS8L2, ERAL1, ERCC1, ERCC3, ERCC6L, ESF1, ESR1, ESR2, ESYT1, ESYT2, ETF1, ETFA, ETV6, EWSR1, EXOC1, EXOC2, EXOC3, EXOC4,
EXOC5, EXOC7, EXOSC10, EXOSC4, EXOSC5, EXOSC6, EXOSC9, FAF1, FAM120A, FANCD2, FANCI, FAR1, FASN, FBL, FBXW7, FBXW8, FEN1, FERMT1, FGFBP1, FHOD1, FIP1L1, FMR1, FTSJ3, FUBP1, FUS,
FXR1, FXR2, FYTTD1, G3BP1, G3BP2, GANAB, GAPDH, GATAD2A, GATAD2B, GCC2, GCDH, GCN1, GEMIN4, GEMIN6, GFPT1, GMPS, GNA14, GNAS, GNB3, GNL2, GNL3, GOLGB1, GPATCH4, GPS2, GRIA2,
GRWD1, GSDME, GSN, GSPT1, GTF2I, GTF3A, GTF3C1, GTF3C3, GTF3C4, GTF3C5, GTF3C6, GTPBP1, GTPBP10, GTPBP4, GULP1, H1-10, H1-5, H2BC12L, H2BC13, H4C6, HACD3, HACL2, HADHA, HADHB, HARS2,
HASPIN, HAUS7, HBS1L, HDAC1, HDAC2, HDLBP, HELLS, HEXIM1, HIC2, HIGD1A, HIP1R, HIRA, HLTF, HNRNPA0, HNRNPA1, HNRNPA2B1, HNRNPA3, HNRNPAB, HNRNPC, HNRNPCL1, HNRNPD, HNRNPDL, HNRNPF, HNRNPH1, HNRNPH2,
HNRNPK, HNRNPL, HNRNPM, HNRNPR, HNRNPU, HNRNPUL2, HP1BP3, HPSE, HSP90AA1, HSP90AB1, HSP90B1, HSPA12A, HSPA1B, HSPA5, HSPA6, HSPA8, HSPA9, HSPB1, HSPD1, HSPH1, HTATSF1, HUWE1, IARS1, IDH3A, IDH3B,
IDH3G, IGF2BP1, IGF2BP2, IGF2BP3, IK, ILF2, ILF3, ILK, INTS1, INTS12, INTS13, INTS3, INTS6, INTS8, IPO13, IPO4, IPO5, IPO7, IPO9, IQGAP1, IQGAP2, IQGAP3, IQSEC1, IRAK1, IRS4,
ITPK1, JCAD, JUP, KANK2, KANSL1, KARS1, KCTD12, KDM1A, KHDRBS1, KHSRP, KIF11, KIF21A, KIF27, KIF2C, KIF4A, KIFBP, KMT2D, KNL1, KPNA1, KPNA2, KPNA4, KPNB1, KTI12, LACTB, LAD1,
LAMA5, LAMB1, LARP1, LARP4, LARP7, LARS1, LAS1L, LDLRAP1, LENG9, LIMA1, LIMS1, LMNA, LMNB1, LMNB2, LMO7, LONP1, LRPPRC, LRRC1, LRRC40, LRRC47, LRRC59, LRWD1, LSR, LUC7L2, LYAR,
LYN, LZTS2, MACF1, MAD1L1, MAGED2, MAGEE2, MAGT1, MAP2K2, MAP2K3, MAP2K4, MAP2K7, MAP7, MAPKAP1, MARK2, MARS1, MARVELD2, MATR3, MAX, MBD3, MCM2, MCM3, MCM4, MCM5, MCM6, MCM7,
MDN1, MED1, MED12, MED12L, MED16, MED17, MED4, MELK, METTL13, MICU2, MIDEAS, MIOS, MKI67, MLH1, MLKL, MLLT1, MMS19, MOGS, MORF4L1, MORF4L2, MPHOSPH10, MPP2, MRE11, MRM1, MRPL12,
MRPL15, MRPL18, MRPL40, MRPL41, MRPS12, MRPS14, MRPS15, MRPS17, MRPS18B, MRPS22, MRPS23, MRPS26, MRPS27, MRPS28, MRPS31, MRPS34, MRPS7, MRPS9, MSH2, MSH3, MSH6, MTA2, MTA3, MTDH, MTOR,
MTREX, MVP, MYBBP1A, MYC, MYH13, MYH14, MYH4, MYH7, MYH7B, MYH9, MYL6, MYLK2, MYO15B, MYO1C, MYO1D, MYO5C, MYO9A, MYO9B, NAA38, NACC1, NAP1L1, NARS1, NAT10, NBN, NCAPD2,
NCAPD3, NCAPG, NCAPH, NCOA3, NCOR1, NCOR2, NDC80, NDUFA5, NDUFA8, NDUFS1, NDUFS2, NDUFS3, NEBL, NEFH, NEK9, NELFB, NELFCD, NF1, NFIC, NFKB2, NIBAN2, NIPBL, NIPSNAP1, NKRF, NOA1,
NOC2L, NOC3L, NOC4L, NOLC1, NOM1, NONO, NOP14, NOP16, NOP2, NOP53, NOP56, NOP9, NPM1, NR2C2, NR2F2, NR2F6, NRG1, NRIP1, NSF, NSUN2, NSUN5, NUCLEOLIN, NUDC, NUDT21, NUF2,
NUP107, NUP133, NUP153, NUP155, NUP37, NUP88, NUP93, OAT, OLA1, ORC2, ORC3, OXSR1, P4HA1, PABPC1, PABPN1, PAK1, PAK4, PARP1, PARP4, PARVA, PARVB, PASK, PAXIP1, PBRM1, PCBP1,
PCBP2, PCF11, PCNT, PDCD6IP, PDLIM7, PELO, PELP1, PES1, PFKM, PFKP, PHGDH, PICALM, PIK3R4, PIP, PKN2, PKP2, PKP3, PLCD3, PLEC, PLK1, PLOD3, PLRG1, PNN, PNO1, PNPLA6,
POGZ, POLD1, POLE, POLR1A, POLR1C, POLR1E, POLR1G, POLR2A, POLR2B, POLR2E, POLR3C, POLR3D, POLR3E, POLRMT, POM121, POP1, PPAN, PPFIA1, PPM1D, PPP1CA, PPP1R10, PPP1R12A, PPP2R1A, PPP2R1B, PPP6C,
PPRC1, PPT1, PRCC, PRKAG1, PRKCD, PRKDC, PRMT1, PRP4K, PRPF19, PRPF3, PRPF4, PRPF40A, PRPF6, PRPF8, PSMA1, PSMA2, PSMA3, PSMA4, PSMA5, PSMA7, PSMB1, PSMB3, PSMB4, PSMB5, PSMC1,
PSMC2, PSMC3, PSMC4, PSMC5, PSMC6, PSMD1, PSMD11, PSMD12, PSMD13, PSMD2, PSMD3, PSMD4, PSME4, PSTPIP2, PTBP1, PTBP2, PTBP3, PTCD3, PTGES2, PTPN14, PTPN23, PUF60, PUM1, PUM2, PUM3,
PURA, PURB, PUS1, PWP1, QARS, RACGAP1, RAD18, RAD21, RAD50, RAE1, RAF1, RALY, RANBP2, RANGAP1, RARS1, RAVER1, RB1, RBBP4, RBBP5, RBBP7, RBM10, RBM14, RBM15, RBM17, RBM19,
RBM26, RBM28, RBM3, RBM39, RBM4, RBM42, RBM45, RBM7, RBMX, RCOR1, RFC1, RFC2, RFC3, RFC4, RFC5, RFX1, RFX5, RGS7, RIF1, RIMS2, RING1, RIOK1, RNF130, RNF17, RNF2,
RNF32-DT, RNGTT, RNH1, ROCK2, RPA1, RPA2, RPA3, RPL10, RPL10A, RPL12, RPL13, RPL15, RPL17, RPL18, RPL18A, RPL19, RPL21, RPL22, RPL23, RPL23A, RPL24, RPL26, RPL26L1, RPL27, RPL27A,
RPL29, RPL3, RPL31, RPL32, RPL35, RPL36, RPL36AL, RPL38, RPL4, RPL5, RPL6, RPL7, RPL7A, RPL8, RPLP0, RPLP2, RPN1, RPN2, RPP30, RPS10, RPS11, RPS12, RPS13, RPS14, RPS15,
RPS15A, RPS16, RPS17, RPS18, RPS19, RPS2, RPS23, RPS24, RPS25, RPS26, RPS27, RPS27L, RPS28, RPS29, RPS3, RPS3A, RPS4X, RPS6, RPS6KA4, RPS6KB2, RPS7, RPS8, RPS9, RPSA, RPTOR,
RRP1, RRP12, RRP1B, RSL1D1, RSRC2, RTCB, RTRAF, RUVBL1, RUVBL2, RXRB, SARS1, SART1, SCAF8, SCRIB, SCYL2, SDAD1, SEC23A, SEC23B, SEC24C, SEC31B, SEC61A1, SEH1L, SEMG2, SENP3, SEPTIN7,
SEPTIN9, SERBP1, SETX, SF3A1, SF3A2, SF3A3, SF3B1, SF3B2, SF3B3, SF3B4, SFI1, SFPQ, SGPL1, SHC1, SHOC2, SHROOM3, SIN3A, SIPA1L1, SKP1, SLC1A3, SLC25A1, SLC25A11, SLC25A12, SLC25A13, SLC25A3,
SLC27A2, SLC3A2, SLIRP, SLIT2, SLTM, SMARCA2, SMARCA5, SMARCAD1, SMARCB1, SMARCC1, SMARCC2, SMARCD1, SMARCE1, SMC1A, SMC2, SMC3, SMC4, SMCHD1, SMN2, SNAPC4, SND1, SNRNP200, SNRNP40, SNRNP70, SNRPA,
SNRPA1, SNRPB2, SNRPC, SNRPD1, SNRPD2, SNRPD3, SNRPE, SNTB2, SNUPN, SNW1, SNX12, SNX2, SOX15, SPEN, SPOUT1, SPTAN1, SPTBN1, SPTBN2, SPTLC1, SQOR, SQSTM1, SREK1, SRP14, SRP19, SRP54,
SRP68, SRP72, SRP9, SRPRB, SRRM1, SRRM2, SRSF1, SRSF11, SRSF2, SRSF3, SRSF4, SRSF5, SRSF6, SRSF7, SSR4, SSUH2, ST6GAL2, STAB1, STAG1, STAG2, STAT3, STAU1, STK24, STK31, STT3B,
SUB1, SUCLG1, SUGT1, SUMO1, SUMO2, SUPT16H, SUPV3L1, SURF6, SYMPK, SYNCRIP, SYNE1, TAF12, TAF15, TAF5L, TAF9, TANC2, TAOK1, TARDBP, TARS2, TBL1XR1, TBP, TCP1, TFB2M, THAP1, THOC1,
THOC2, THRAP3, TIAL1, TJP1, TLN1, TLN2, TMOD3, TMPO, TNFAIP2, TNPO1, TOP1, TOP2A, TOX4, TPR, TPX2, TRAP1, TRIM21, TRIM28, TRIP12, TRIP13, TRMT112, TRMT1L, TRMT6, TRMT61A, TRRAP,
TRUB1, TSG101, TSLIG3B, TSR1, TTC21B, TTC27, TTC7A, TTK, TUBA1C, TUBA3E, TUBA4A, TUBB, TUBB1, TUBB3, TUBB4B, TUBG1, TUBGCP2, TUBGCP3, TUBGCP4, TUFM, TWF1, U2AF1, U2AF2, U2SURP, UBA5,
UBA52, UBC, UBE2M, UBE2N, UBE2Q1, UBE2S, UBE3C, UBL4A, UBN1, UBR2, UBR3, UCHL5, UFL1, UMPS, UNC45A, UPF1, UPF2, USO1, USP10, USP24, USP39, USP48, UTP14A, UTP18, UTP23,
UTP3, VASP, VIM, VMAC, VPS33A, VPS33B, VPS36, VPS41, VPS51, VRK1, WAPL, WDR18, WDR33, WDR43, WDR5, WDR77, WIZ, WNK4, WRNIP1, XPO1, XPO5, XPO6, XPOT, XRCC5, XRCC6,
XRN1, XRN2, YBX1, YBX3, YEATS4, YLPM1, YTHDC2, YWHAB, YWHAE, YWHAQ, YY1, ZBTB7C, ZC3H18, ZC3H4, ZC3HAV1, ZC3HC1, ZCCHC3, ZFP91, ZFR, ZNF121, ZNF185, ZNF281, ZNF326, ZNF512B, ZNF638,
ZNF787, ZSWIM9

Link: http://www.ncbi.nlm.nih.gov/gene/2976
